Amaurosis
Homo sapiens, Harmonizome dataset DisGeNET Gene-Phenotype Associations

Link: https://www.disgenet.org/browser/0/1/0/C1857588
Set type: phenotype
Association: gene-phenotype associations curated from genetic association studies
Measurement: genetic association by data aggregation from genome-wide association and other genetic association studies

Genes (42):
ADA2, ADRA2B, BMPR1A, CALR, CNTN2, CTNND2, EPCAM, F2, F5, FAN1, GIP, HLA-B, IL12B, JAK2, KRAS, MLH1, MLH3, MLX, MMP1, MPL, MSH2, MSH6, MT-CO1, MT-CO2, MT-CO3,
MT-ND1, MT-ND4, MT-ND5, MT-ND6, NOTCH3, PIK3CA, PMS1, PMS2, PTPN22, RPS20, SAMD12, SEMA4A, SH2B3, SPP1, TET2, TGFBR2, TP53
